microRNA set: CASP4
Species: Homo sapiens
Database: miEAA, miRTarBase mature

microRNAs (1):
hsa-miR-26b-5p
